Organism: Homo sapiens
Source: ChEA3 tissue library, ovary
Content: genes co-expressed with the factor in samples of this tissue

Co-expressed genes (300):
PRRG2, ST14, PLXNB1, MFSD6L, CCDC40, DUOX1, CLDN3, SLC27A1, IQCN, TSNARE1, PLEKHG4B, SLC49A3, BCAM, IGSF9, RP11-49K24.9, EPS8L1, PTPRU, AXIN2, DOK7, EPHA1, ZNF503, ZNF8, COL6A1, CDC42EP4, SACK1E,
RBBP8NL, IGSF8, NEURL2, KIAA1217, DUX4L27, SPTBN2, ZBED1, CXXC5, DDR1, GARIN5B, RREB1, MYLIP, MYH14, EMC10, SOX17, COL6A2, RBM38, CHST1, LAMA5, MZF1, MAPK15, PPP1R37, ANKRD65, GRIK5, AMOT,
ZSWIM4, TPPP, NFATC4, FAM90A10, ODAD3, RP11-560A7.1, CC2D1A, VWA1, HID1, IFNL4, OR10R3P, RYR1, PLEKHG7, FZD10, CCDC154, HLA-DQB2, CICP11, NOXA1, CTD-2105E13.6, ITPKB, PFKL, IL4I1, AL513122.2, ARL2BPP1, PRPF40B,
PCDH19, SLC12A7, MRI1, PKN1, DUSP8P1, GGT6, ZNF724, MTND1P11, MYL10, RP11-368J22.2, SLC5A5, GPR173, RP11-510M2.4, CDH22, OLIG1, AC018442.1, CH507-254M2.4, RP11-53M11.5, WIZ, MTND4LP10, RP11-565H13.3, OR51H2P, CAPS, RP11-1109M24.15, KRTAP10-13P,
RP6-218J18.2, AMELX, RP11-97N10.1, RP11-794P6.2, RP11-355I22.8, RP11-747H12.1, C20orf204, ZNRF3, ATRIP, ZNF264, RP5-901A4.5, RP5-964H19.2, WFIKKN1, PTCRA, VWA2, MED28P8, EXOGP1, RP11-397E7.4, ITGB4, RP11-677O4.4, RASSF10, LGALS7, SUMO2P17, OR51F5P, ASS1P1,
ABCA17P, SLC25A5P5, SOX10, RP11-549A6.1, SOX13, NFIX, HDAC6, EMX2, ZNF775, PCDH7, KRT8P23, Z95704.3, GNB5, RP11-296P7.4, FGFRL1, PDZD2, OR2A12, YBX1P7, ESPN, SLC1A7, RP11-419M24.5, ZNF875, AC127070.1, SNX21, PSTPIP1,
GALNTL6, NISCH, KSR2, ANO9, MTCO1P51, PLXNA1, BTN1A1, PPP1R21, INAVA, ADCY10P1, RP11-140K17.2, HUNK, RASEF, CRACDL, NPIPB4, RFX1, BRD4, SPATA31A7, PRDM15, DTX4, CTSF, MUC6, MCF2L, SLC22A8, KLHL14,
ATG2A, QRSL1P1, H2AC21, OR7E8P, RP11-420H19.1, BRWD1P3, KIF26B, RP11-807H22.5, CICP20, CLRN2, SRGAP3, RP3-497J21.1, PODNL1, IRX1, SH2D7, OR51I1, HACL2, RP11-1023L17.1, HOOK2, DDAH2, HMGB1P41, RP11-995C19.2, EFEMP2, TBC1D16, EEF1DP5,
CRYAA, TMCO4, DTX2P1, OR8H1, KIF1A, ATP13A1, NPR1, ATP9A, GPR17, TEDDM1, CFAP410, RP1-4G17.5, IGSF9B, CTD-2258A20.3, ADAM8, ADGRL1, H4C14, PALM3, RNF43, UNC5B, ZNF513, ZIC1, ST6GALNAC5, TAS1R3, GSN,
FLG, MYO5C, HIP1, MED26, VGLL4, SSBP2, CTD-2521M24.10, ZBTB46, LTC4S, VILL, PLEKHA7, ZNF568, CASZ1, SH3TC1, MED18, PGGHG, PELI2, SLC45A4, PARP10, FOXQ1, UBA7, FBXW8, FIG4, RP4-654C18.1, C6orf47,
MLC1, CNGA4, DOCK8-AS1, HOMER2, GPX1P1, WFDC2, WDR81, THBD, POFUT2, BEND3P2, BX842568.1, ISLR, IDUA, APCDD1, BCORL1, PML, ZSCAN18, ZBTB10, RAB44, CELSR1, TP73, EIF5P1, IGFBP2, UNC93B1, MARK2P6,
ATN1, KANSL1, RASSF7, H2AC18, SRCIN1, CFAP46, AC006509.4, EEF2K, MTND3P2, LPAR3, RP11-753G20.2, SLC27A3, OSCAR, PLEKHG1, GRAMD4, P4HTM, MGAT3, FAM90A4P, PRKD2, CROCC, SEPTIN4, HLA-V, FCGBP, EVPL, PLEKHF1

Transcription factor: FOXJ1 (forkhead box J1)
